GO term: sterol binding
Species: Homo sapiens
Database: Gene Ontology annotations
Description: Binding to a sterol, a steroid containing a hydroxy group in the 3 position, closely related to cholestan-3-ol.
Identifier: GO:0032934
Parent terms: is a steroid binding
Child terms with annotated genes: oxysterol binding (16); cholesterol binding (57)
Aspect: molecular function
Evidence codes: IBA biological aspect of ancestor; IEA electronic annotation; ISS sequence or structural similarity

Genes annotated directly (7):
- OSBPL9 (oxysterol binding protein like 9): enables, IBA
- FABP1 (fatty acid binding protein 1): enables, IEA
- NPC2 (NPC intracellular cholesterol transporter 2): enables, IEA
- OSBP (oxysterol binding protein): enables, IBA; IEA
- OSBPL11 (oxysterol binding protein like 11): enables, IBA
- SCAP (SREBF chaperone): enables, IEA; ISS
- OSBP2 (oxysterol binding protein 2): enables, IEA

Further genes annotated to more specific terms (63):
- CD81 (CD81 molecule)
- APOF (apolipoprotein F)
- APOA1 (apolipoprotein A1)
- STARD3 (StAR related lipid transfer domain containing 3)
- GPR155 (G protein-coupled receptor 155)
- SOAT1 (sterol O-acyltransferase 1)
- NPC1 (NPC intracellular cholesterol transporter 1)
- STAR (steroidogenic acute regulatory protein)
- TSPO2 (translocator protein 2)
- APOD (apolipoprotein D)
- PROM2 (prominin 2)
- ANXA6 (annexin A6)
- SCARB2 (scavenger receptor class B member 2)
- OSBPL8 (oxysterol binding protein like 8)
- OSBPL3 (oxysterol binding protein like 3)
- MINAR2 (membrane integral NOTCH2 associated receptor 2)
- GPR183 (G protein-coupled receptor 183)
- OSBPL10 (oxysterol binding protein like 10)
- PMP2 (peripheral myelin protein 2)
- EPHX1 (epoxide hydrolase 1)
- VDAC2 (voltage dependent anion channel 2)
- GRAMD1B (GRAM domain containing 1B)
- VMA12 (vacuolar ATPase assembly factor VMA12)
- OSBPL6 (oxysterol binding protein like 6)
- APOC3 (apolipoprotein C3)
- ERLIN1 (ER lipid raft associated 1)
- NR1H3 (nuclear receptor subfamily 1 group H member 3)
- PIKFYVE (phosphoinositide kinase, FYVE-type zinc finger containing)
- STARD5 (StAR related lipid transfer domain containing 5)
- GPR141 (G protein-coupled receptor 141)
- SCP2 (sterol carrier protein 2)
- OSBPL7 (oxysterol binding protein like 7)
- SOAT2 (sterol O-acyltransferase 2)
- OSBPL5 (oxysterol binding protein like 5)
- NINJ2 (ninjurin 2)
- SIDT1 (SID1 transmembrane family member 1)
- APOA2 (apolipoprotein A2)
- SLC38A9 (solute carrier family 38 member 9)
- GRAMD1A (GRAM domain containing 1A)
- STING1 (stimulator of interferon response cGAMP interactor 1)
- CAV1 (caveolin 1)
- CETP (cholesteryl ester transfer protein)
- SMO (smoothened, frizzled class receptor)
- SULT2B1 (sulfotransferase family 2B member 1)
- INSIG1 (insulin induced gene 1)
- NFE2L1 (NFE2 like bZIP transcription factor 1)
- RORA (RAR related orphan receptor A)
- SYP (synaptophysin)
- OSBPL1A (oxysterol binding protein like 1A)
- ABCG1 (ATP binding cassette subfamily G member 1)
- STARD4 (StAR related lipid transfer domain containing 4)
- NPC1L1 (NPC1 like intracellular cholesterol transporter 1)
- TSPO (translocator protein)
- OSBPL2 (oxysterol binding protein like 2)
- RORC (RAR related orphan receptor C)
- GAS1 (growth arrest specific 1)
- TMEM97 (transmembrane protein 97)
- VDAC1 (voltage dependent anion channel 1)
- INSIG2 (insulin induced gene 2)
- ABCA1 (ATP binding cassette subfamily A member 1)
- STARD3NL (STARD3 N-terminal like)
- PTCH1 (patched 1)
- GRAMD1C (GRAM domain containing 1C)
